# 1-phosphatidylinositol binding

Organism: Candida parapsilosis CDC317
Source: Gene Ontology annotations
Aspect: molecular function
Evidence codes: IEA electronic annotation

Binding to a phosphatidylinositol, a glycophospholipid with its sn-glycerol 3-phosphate residue is esterified to the 1-hydroxyl group of 1D-myo-inositol.

Genes annotated directly (1):
- CPAR2_402530 (uncharacterized protein): enables, IEA

Identifier: GO:0005545
Parent terms: is a phospholipid binding
